# scapuloperoneal spinal muscular atrophy

Organism: Mus musculus
Source: Alliance of Genome Resources disease annotations
Evidence codes: IEA electronic annotation

A motor neuron disease characterized by progressive scapuloperoneal atrophy and weakness, laryngeal palsy, congenital absence of muscles and in some cases developmental abnormalities of the bones that has material basis in heterozygous mutation in the TRPV4 gene on chromosome 12q24.11.

Associated genes (1):
- Trpv4 (transient receptor potential cation channel, subfamily V, member 4): implicated via orthology, IEA based on TRPV4 (Hsa)

Identifier: DOID:0111552
Synonyms: neurogenic scapuloperoneal amyotrophy, New England type; scapuloperoneal form of spinal muscular atrophy; scapuloperoneal neuronopathy; spinal muscular atrophy, scapuloperoneal form; SPSMA
Parent terms: is a autosomal dominant disease; is a spinal muscular atrophy
